# Harderian gland development

Organism: Gallus gallus
Source: Gene Ontology annotations
Aspect: biological process
Evidence codes: IEA electronic annotation

The process whose specific outcome is the progression of the Harderian gland over time, from its formation to the mature structure. The Harderian gland is an anterior orbital structure usually associated with the nictitating membrane, and produces and secretes a variety of substances to the eye, depending upon the species.

Genes annotated directly (1):
- ALDH1A3 (aldehyde dehydrogenase 1 family member A3): involved in, IEA

Identifier: GO:0070384
Parent terms: is a gland development
